FAM135A (Homo sapiens): relations recorded in curated interaction databases

FAM135A interacts with AATK (IntAct/BioGRID) [PMID 35384245]; ANKFY1 (BioGRID) [PMID 34079125]; ARF3 (BioGRID) [PMID 35844135]; ATG16L1 (BioGRID) [PMID 37689310]; ATG9A (BioGRID) [PMID 34369648]; BET1 (IntAct/BioGRID) [PMID 29568061]; C11orf52 (BioGRID) [PMID 34079125]; CAV1 (BioGRID) [PMID 34079125]; CDC42 (BioGRID) [PMID 31871319]; CLNS1A (BioGRID) [PMID 35271311]; CXADR (BioGRID) [PMID 34079125]; DIRAS3 (BioGRID) [PMID 34079125]; DNAJA2 (BioGRID) [PMID 33957083]; DNAJC5 (BioGRID) [PMID 33957083]; EBAG9 (BioGRID) [PMID 34079125]; EEA1 (IntAct/BioGRID) [PMID 29568061]; EGFR (IntAct/BioGRID) [PMID 35384245]; EGLN3 (IntAct/BioGRID) [PMID 26972000]; EPHA4 (IntAct/BioGRID) [PMID 35384245]; EPHA5 (IntAct/BioGRID) [PMID 35384245]; EPHA7 (IntAct/BioGRID) [PMID 35384245]; EPHA8 (IntAct/BioGRID) [PMID 35384245]; EZR (IntAct/BioGRID) [PMID 29568061]; FGFR1 (IntAct/BioGRID) [PMID 35384245]; FGFR2 (IntAct/BioGRID) [PMID 35384245].
FAM135A interacts with FGFR4 (IntAct/BioGRID) [PMID 35384245]; FHIP1A (IntAct) [PMID 34882091]; FHIP1B (IntAct) [PMID 34882091]; FLOT1 (BioGRID) [PMID 34079125]; GJA1 (BioGRID) [PMID 34079125]; GJD3 (BioGRID) [PMID 34079125]; GLUL (BioGRID) [PMID 35271311]; HIF1AN (BioGRID) [PMID 26972000]; HRAS (BioGRID) [PMID 30639242]; IFITM1 (BioGRID) [PMID 34709727]; IFITM3 (BioGRID) [PMID 34709727]; KCNJ2 (IntAct) [PMID 32541000]; KRAS (BioGRID) [PMID 34079125]; LAMP1 (IntAct/BioGRID) [PMID 29568061, 34079125]; LAMP2 (BioGRID) [PMID 34079125]; LAMP3 (BioGRID) [PMID 34079125]; LAMTOR1 (BioGRID) [PMID 34079125]; LYN (BioGRID) [PMID 34079125]; NRAS (BioGRID) [PMID 30639242]; NTRK2 (IntAct/BioGRID) [PMID 35384245]; NTRK3 (IntAct/BioGRID) [PMID 35384245]; OCLN (BioGRID) [PMID 34079125]; PCBD1 (IntAct) [PMID 20195357]; PFN1 (BioGRID) [PMID 34079125]; RAB11A (BioGRID) [PMID 34079125].
FAM135A interacts with RAB2A (BioGRID) [PMID 34079125]; RAB35 (BioGRID) [PMID 34079125]; RAB3B (BioGRID) [PMID 34079125]; RAB4A (BioGRID) [PMID 34079125]; RAB5A (IntAct/BioGRID) [PMID 29568061, 34079125]; RAB5C (BioGRID) [PMID 34079125]; RAB7A (BioGRID) [PMID 34432599]; RAB9A (IntAct/BioGRID) [PMID 29568061, 34079125]; RAC3 (BioGRID) [PMID 31871319]; RHBDF2 (BioGRID) [PMID 31177093]; RHOA (BioGRID) [PMID 31871319]; RHOB (BioGRID) [PMID 34079125]; RHOD (BioGRID) [PMID 31871319]; RHOF (BioGRID) [PMID 31871319]; RHOG (BioGRID) [PMID 31871319]; RHOH (BioGRID) [PMID 31871319]; RHOJ (BioGRID) [PMID 31871319]; RHOQ (BioGRID) [PMID 31871319]; RHOU (BioGRID) [PMID 31871319]; RND1 (BioGRID) [PMID 31871319]; RND2 (BioGRID) [PMID 31871319]; RND3 (BioGRID) [PMID 31871319]; RNF43 (BioGRID) [PMID 34702444]; RPL11 (BioGRID) [PMID 35271311]; RPS27A (BioGRID) [PMID 35271311].
FAM135A interacts with STX4 (BioGRID) [PMID 34079125]; STX6 (BioGRID) [PMID 34079125]; STX7 (BioGRID) [PMID 34079125]; TGOLN2 (IntAct/BioGRID) [PMID 29568061]; TNIP2 (BioGRID) [PMID 27609421]; TRAF3IP1 (IntAct) [PMID 31413325]; TUBA1B (BioGRID) [PMID 35271311]; UBA52 (BioGRID) [PMID 35271311]; UBB (BioGRID) [PMID 35271311]; UBC (BioGRID) [PMID 35271311]; VASP (BioGRID) [PMID 34079125]; VIRMA (BioGRID) [PMID 29507755]; ZFPL1 (BioGRID) [PMID 34079125]; ZYX (BioGRID) [PMID 34079125].